Organism: Macaca mulatta
Source: Gene Ontology annotations
Aspect: biological process
Evidence codes: IBA biological aspect of ancestor; IEA electronic annotation; ISS sequence or structural similarity

Genes annotated directly (4):
- OTOR (otoraplin): involved in, IBA
- SOX9 (SRY-box transcription factor 9): involved in, ISS
- SULF1 (sulfatase 1): involved in, ISS
- WNT7A (Wnt family member 7A): involved in, IEA

GO term: cartilage condensation
The condensation of mesenchymal cells that have been committed to differentiate into chondrocytes.
Identifier: GO:0001502
Parent terms: is a cell aggregation; part of skeletal system morphogenesis; part of cartilage development
